Gene list: LINC01002
Species: Homo sapiens
Database: Enrichr library lncHUB lncRNA Co-Expression
Set type: genes whose expression correlates most with the named gene across public RNA-seq samples
Resource: https://amp.pharm.mssm.edu/lnchub/

Genes (100):
- ABCC10 (ATP binding cassette subfamily C member 10)
- AGAP6 (ArfGAP with GTPase domain, ankyrin repeat and PH domain 6)
- ANAPC1 (anaphase promoting complex subunit 1)
- ANKRD11 (ankyrin repeat domain 11)
- ARID3B (AT-rich interaction domain 3B)
- ATAD5 (ATPase family AAA domain containing 5)
- ATXN2L (ataxin 2 like)
- BEND3 (BEN domain containing 3)
- BICRA (BRD4 interacting chromatin remodeling complex associated protein)
- BRWD3 (bromodomain and WD repeat domain containing 3)
- BTAF1 (B-TFIID TATA-box binding protein associated factor 1)
- CASTOR2 (cytosolic arginine sensor for mTORC1 subunit 2)
- CCNL1 (cyclin L1)
- CEP152 (centrosomal protein 152)
- CEP85 (centrosomal protein 85)
- CLEC4D (C-type lectin domain family 4 member D)
- CPAP (centrosome assembly and centriole elongation protein)
- DBF4B (DBF4B-CDC7 kinase regulatory subunit)
- DDX11 (DEAD/H-box helicase 11)
- DDX4 (DEAD-box helicase 4)
- DDX43 (DEAD-box helicase 43)
- DOT1L (DOT1 like histone lysine methyltransferase)
- EHMT1 (euchromatic histone lysine methyltransferase 1)
- EP400 (E1A binding protein p400)
- ERCC6L (ERCC excision repair 6 like DNA helicase)
- ERVW-1 (endogenous retrovirus group W member 1, envelope)
- ESPL1 (extra spindle pole bodies like 1, separase)
- FAM222B (family with sequence similarity 222 member B)
- G2E3 (G2/M-phase specific E3 ubiquitin protein ligase)
- GEN1 (GEN1 structure-specific endonuclease)
- GOLGA6L10 (golgin A6 family like 10)
- GOLGA6L9 (golgin A6 family like 9)
- GTF3C2 (general transcription factor IIIC subunit 2)
- HCFC1 (host cell factor C1)
- HDGFL1 (HDGF like 1)
- HELLS (helicase, lymphoid specific)
- HIC2 (HIC ZBTB transcriptional repressor 2)
- KANSL1 (KAT8 regulatory NSL complex subunit 1)
- KLHL18 (kelch like family member 18)
- KMT2B (lysine methyltransferase 2B)
- KMT2D (lysine methyltransferase 2D)
- KNL1 (kinetochore scaffold 1)
- KNTC1 (kinetochore associated 1)
- MDN1 (midasin AAA ATPase 1)
- MKRN1 (makorin ring finger protein 1)
- MYBL2 (MYB proto-oncogene like 2)
- NANOGP8 (Nanog homeobox retrogene P8)
- NANOS3 (nanos C2HC-type zinc finger 3)
- NBEAL2 (neurobeachin like 2)
- NLRP9 (NLR family pyrin domain containing 9)
- NPIPB4 (nuclear pore complex interacting protein family member B4)
- NPIPB5 (nuclear pore complex interacting protein family member B5)
- NR6A1 (nuclear receptor subfamily 6 group A member 1)
- NSMAF (neutral sphingomyelinase activation associated factor)
- NUP188 (nucleoporin 188)
- NUTM2G (NUT family member 2G)
- PABIR3 (PABIR family member 3)
- PHTF2 (putative homeodomain transcription factor 2)
- POLE (DNA polymerase epsilon, catalytic subunit)
- POLQ (DNA polymerase theta)
- PPRC1 (PPARG related coactivator 1)
- PRR14L (proline rich 14 like)
- PTBP1 (polypyrimidine tract binding protein 1)
- PTPN12 (protein tyrosine phosphatase non-receptor type 12)
- RBM14 (RNA binding motif protein 14)
- RBM25 (RNA binding motif protein 25)
- RCC2 (regulator of chromosome condensation 2)
- RESF1 (retroelement silencing factor 1)
- RFWD3 (ring finger and WD repeat domain 3)
- RNF17 (ring finger protein 17)
- RREB1 (ras responsive element binding protein 1)
- SALL4 (spalt like transcription factor 4)
- SCAF4 (SR-related CTD associated factor 4)
- SETD1B (SET domain containing 1B, histone lysine methyltransferase)
- SOCS4 (suppressor of cytokine signaling 4)
- SOX15 (SRY-box transcription factor 15)
- SPEN (spen family transcriptional repressor)
- SRRM1 (serine and arginine repetitive matrix 1)
- SRRM2 (serine/arginine repetitive matrix 2)
- SRSF2 (serine and arginine rich splicing factor 2)
- STK35 (serine/threonine kinase 35)
- TBPL2 (TATA-box binding protein like 2)
- TET3 (tet methylcytosine dioxygenase 3)
- TICRR (TOPBP1 interacting checkpoint and replication regulator)
- UBAP2 (ubiquitin associated protein 2)
- WDHD1 (WD repeat and HMG-box DNA binding protein 1)
- WDR62 (WD repeat domain 62)
- XPO1 (exportin 1)
- XRCC2 (X-ray repair cross complementing 2)
- XRCC3 (X-ray repair cross complementing 3)
- ZAN (zonadhesin)
- ZBTB39 (zinc finger and BTB domain containing 39)
- ZGRF1 (zinc finger GRF-type containing 1)
- ZNF142 (zinc finger protein 142)
- ZNF273 (zinc finger protein 273)
- ZNF280C (zinc finger protein 280C)
- ZNF318 (zinc finger protein 318)
- ZNF335 (zinc finger protein 335)
- ZNF490 (zinc finger protein 490)
- ZXDC (ZXD family zinc finger C)
